Organism: Homo sapiens
Source: Harmonizome dataset GAD Gene-Disease Associations
Set type: disease
Association: gene-disease associations curated from genetic association studies
Measurement: genetic association by data aggregation from genome-wide association and other genetic association studies

Genes (86):
CYP8B1, SLC16A1, ADH4, ABCB11, EPHA2, LTA, CLDN14, CYP4B1, GJB3, PPARG, CDA, GSTM3, F2RL2, UGT1A8, UGT1A1, SOD1, SULT1E1, UGT1A4, EDN1, ABCC5, FLG, GJA1, ABCG2, CYP1B1, METAP1,
ALDH4A1, UGT1A7, SULT1B1, UGT8, ADH5, ADH1C, SLC6A4, FMO1, SULT1C2, MT-TL1, UGT2A1, XDH, CLCN6, GSTM4, MT-TS1, ADH7, AGT, UGT2B28, HNMT, CYP4A11, FMO5, IQGAP2, SLC15A2, FMO2, WFS1,
UGT2B11, CYP20A1, UGT1A10, AOX1, UGT1A9, PTPRK, IFT54, DHFR, GJB2, EPHX1, GSTM1, UGT1A6, PTGS2, GJB6, SLC26A4, NR1I2, SLC5A6, UGT1A3, FMO4, GJE1, ADH1B, CHST2, UGT1A5, SOD2, UGT2B4,
FMO6P, MT-TK, DPYD, UGT2B15, SLC26A5, NR4A2, TNF, MTHFR, UGT1A2P, FMO3, SGO2

Set: hearing loss
reduced ability to perceive auditory stimuli (Mammalian Phenotype Ontology, MP_0006325)
